regulation of homologous chromosome segregation (GO:0060629)
Homo sapiens, miEAA, GO Annotations indirect mature

microRNAs (58):
hsa-miR-1178-3p, hsa-miR-1247-3p, hsa-miR-125b-2-3p, hsa-miR-128-3p, hsa-miR-1296-5p, hsa-miR-139-3p, hsa-miR-1827, hsa-miR-20a-5p, hsa-miR-214-3p, hsa-miR-216a-3p, hsa-miR-221-5p, hsa-miR-25-5p, hsa-miR-3148, hsa-miR-3154, hsa-miR-338-3p, hsa-miR-3619-5p, hsa-miR-3681-3p, hsa-miR-3688-3p, hsa-miR-373-3p, hsa-miR-3941, hsa-miR-4313, hsa-miR-4327, hsa-miR-4433a-3p, hsa-miR-4457, hsa-miR-4530,
hsa-miR-4534, hsa-miR-4537, hsa-miR-455-3p, hsa-miR-4643, hsa-miR-466, hsa-miR-4672, hsa-miR-4694-3p, hsa-miR-4722-5p, hsa-miR-4759, hsa-miR-4768-3p, hsa-miR-4786-5p, hsa-miR-4789-3p, hsa-miR-4793-5p, hsa-miR-4794, hsa-miR-513b-5p, hsa-miR-5186, hsa-miR-5586-5p, hsa-miR-562, hsa-miR-6124, hsa-miR-615-3p, hsa-miR-6499-3p, hsa-miR-6502-3p, hsa-miR-6507-5p, hsa-miR-6516-5p, hsa-miR-664a-5p,
hsa-miR-6808-5p, hsa-miR-6831-3p, hsa-miR-6888-5p, hsa-miR-6893-5p, hsa-miR-761, hsa-miR-8073, hsa-miR-8082, hsa-miR-940
